Organism: Canis lupus familiaris
Source: Gene Ontology annotations
Aspect: molecular function
Evidence codes: IEA electronic annotation; ISS sequence or structural similarity

Genes annotated directly (1):
- RHAG (Rh associated glycoprotein): enables, IEA; ISS

Further genes annotated to more specific terms (1):
AQP8

GO term: methylammonium transmembrane transporter activity
Enables directed movement of methylammonium, CH3NH2, from one side of a membrane to the other.
Identifier: GO:0015200
Parent terms: is a amine transmembrane transporter activity
Child terms with annotated genes: methylammonium channel activity (1)
